Transcription factor: Na (part 1 of 2)
Species: Mus musculus
Database: TFLink, small- and large-scale evidence

Targets (5301):
Ier5l, Lrrc8c, Mapkapk2, Lrp8, Gtf2e2, Ppox, Uggt2, Scai, Vezt, Calu, Ift54, Plk1, Rpl10a, Lztfl1, Commd1b, Smpd3, Mrps17, Itpr1, Ptges3l, Ahctf1, Trappc2l, Fnbp1, Dtx3l, Eml4, Tcta,
Msh3, Ssbp3, Diablo, H2ac13, Ankle1, Cyp1b1, Eif3f, Flvcr1, Prkag2, Ubfd1, Kctd10, Rab11fip5, Usp40, Snap29, Exog, Prnp, Osgin1, Med12, Ermardl1, Llph, Terf2ip, Rhot1, Ncf4, Lin54, Dynlrb1,
Exo1, Pelo, Sil1, Ky, Nol7, Mks1, Comtd1, Golga2, Cdc34, Mafk, Zfp119b, Zfp39, Pif1, Slc35e1, Arl4d, Hsd17b7, Kcnab1, Srsf2, Tdg, Klf11, Csk, Pcna, Cemip2, Atf4, Dpp9,
Exoc3, Timcc, Rps15, Dcph1, Bicdl1, Haus1, Fuca1, Rad23b, Pip5kl1, Gmfb, Irf2bp2, Trim28, Cep164, Zfp839, Junb, Cetn4, Slc25a3, Ruvbl1, Dazap1, Cep55, Inpp4a, Dhx38, Actr1a, Abca3, Rmnd5b,
Nrf1, Slc8b1, Tmem175, Nabp2, Anxa5, Eps15l1, Dync1h1, Srsf9, Creb1, Wdr53, Dusp10, Znhit3, Prpf38b, Vps37d, Zfp617, Ost4, Serpinb6a, Kntc1, Ilkap, Engase, Rpl36a, Csnk1g1, Rbks, Ermp1, Pabpc1,
Abcf3, Fstl3, Plekhb1, Jpt2, Uso1, Mvb12a, Herc2, Sem1, Cnot1, Mogat1, Bpgm, Setd2, Marchf7, Mospd3, Eef1a1, Fcer1g, Tpmt, Tjap1, Sbk2, Dazap2, Kdm4a, Isg20, Odr4, Tbc1d1, Sin3b,
Esyt1, Mtm1, Slc27a4, Smim29, Nae1, Npc1, Nek6, Gen1, Adat3, Nadk2, Bnip2, Gpr19, Ndufaf1, Pcx, Ttc21a, Supt5, Ccdc74a, Ccdc150, Msi2, Dtx4, Stard7, Slc39a1, Slc52a2, Polk, Nfkbie,
Actr10, Rab1b, Cyc1, Pmm1, Timm22, Arfgef1, Atg101, Golph3, Gm43552, Paqr7, Galns, Atn1, Mims1, Opa3, Scml4, Cdk12, Rmnd1, Fam117b, Rab7, Ddx59, Impa2, Tbc1d9, Tmem256, Ubxn1, Spa17,
Brpf3, Arfgap2, Scyl1, Ddx54, Tsen34, Ska3, Dohh, Ric8a, Orc4, Exosc5, Trappc3, Ltn1, Tmem63b, Vpreb1a, AA474408, Fastkd2, Abhd4, Bop1, Luc7l3, Ddrgk1, Tbca, Naga, Ntn3, Homer3, Cog3,
Inca1, Dnajc27, Stx4a, Agpat2, Alkbh2, Ptpa, Gm26965, Lman1, Rffl, Eci2, Taok1, Opa1, Aoah, Efcab7, Get1, Micos10, Cope, Trappc4, Vps28, Dnajc13, Gm42957, Lrrc46, Eef1g, Rnft1, Zfp46,
Adarb1, Cnst, Gabarapl2, Rbm17, Tent5c, Lsm3, Hsd17b11, Rps25, Actb, Mettl14, Tsc22d4, Anp32e, Fimp1, Pex11b, Cuta, Nin, Dnajc11, Ddx50, Kif20b, Rab3il1, Tle1, Tbc1d32, Itga2b, Psat1, Myl12a,
Iws1, Cit, Pdap1, Mesd, Zfp850, Tctn3, Ap1g2, Tsg101, Zbtb12, Flad1, Cyba, Copg1, Fam227a, Rgmb, Cks2, Rubcnl, Slc12a9, R3hdm1, Zw10, Cep78, Casp2, Dscc1, Rpf1, Cc2d1b, Slc26a6,
Aco2, Cdc42ep2, Cstf1, Peli1, Plaa, Cyb5r4, Zfp110, Eif2ak2, Cfap251, Tssc4, Nudt16l1, Mapk8, Stk10, Wnt1, Ctu2, Haus7, Clip2, Atxn3, Chchd2, Lamtor2, Prss27, Mplkip, Nmbr, Idh3a, Ccdc174,
Gapt, Qtman, Itga4, Mocs3, Nisch, Bloc1s6, Sf3a2, Scaf8, Bin2, Gm5475, Supt6, Cercam, Vwa8, Nubpl, Pigc, 1700010I14Rik, Pik3r5, Pias4, Fam174c, Alg11, Trappc11, Nob1, Cstf3, Mfap1a, Atg3,
Paqr4, Rps3a1, Agpat4, Dtd2, Rsbn1, Ndufv2, Slco2b1, Fbxl9, Mrps31, Becn1, Pdrg1, D2hgdh, Tm7sf2, Kat7, Gm20517, Rcan3, Zbtb7a, Man2c1, Mtln, Cracr2b, Pex26, Arhgap22, Tbcd, Pold3, Tnks,
Ttk, Hnrnpk, Dock6, Txnl4b, Anp32b, Ntmt1, Grcc10, Cep131, Sar1a, Aurka, Fbxo11, Naa38, Gm20521, Cxcl11, Ppm1f, Pacs1, Smim13, Ppp1r15b, Odf2, Rps12, Ticam1, Nutf2, Vps16, Dpysl2, Mgst2,
Irf3, Nopchap1, Pnn, Ell2, Slc2a4, Foxo4, Vav2, Mrpl17, Sh3bgrl2, Focad, Ippk, Metap1, Mcm4, Wbp1, Phf12, Lmna, H3c2, Vps50, Clock, Chtop, Bbs12, Sh2d3c, Tkt, Akr7a5, Ppib,
Pdhx, Rpl9, Nme2, Zbtb34, Cmtr1, Prpf19, Ubxn7, Arrdc1, Rtn4, Fam149b, Zcchc7, Ccar1, Ccdc87, Cic, Arf3, Supt3, Rusc1, Cntn2, Etfrf1, Rexo1, Wdr18, Fank1, Nat9, Cep20, Nnt,
Wdr81, Zfp512, Adpgk, Zfp367, Zmat2, Foxn2, Ero1a, Tfeb, Ccnh, Tmem209, Dnajc17, Sephs2, Gmppa, Soat2, Nlrp3, Sec61b, Fcho2, Gpr146, Il17ra, Ezh1, Uba3, Kif23, Zmynd19, Xrra1, Rfc3,
Usp37, Hexd, Trmu, Rpl7l1, Mertk, Nlk, Trib1, Lmf2, Habp4, Mad2l1, Mdh1b, Mettl17, Pnpt1, Echs1, Tada1, Ddx46, Nol11, Wdr62, Zfp799, Frmd4b, Polr3gl, Csde1, Tmem217, Jarid2, Alkbh7,
Wipi1, Utp25, Stau1, Ppp2r5d, Calm2, Rabl3, Gla, Csf2rb2, Ssmem1, Usp21, Cass4, Zfp809, Rnf220, Haghl, Elapor1, Snd1, Wdhd1, Tigd2, Med15, Ift122, Tmem216, Limk1, Atp5f1c, Itprid2, Pgm2l1,
Arpc5, Uba52, Adrm1, Zfp35, Brpf1, Lrrc47, Alg3, Traf6, Hnrnpab, Mcfd2, Zfp184, Hagh, Klhl18, Idh3g, Dpcd, Casp6, Nelfe, Dynll2, Nceh1, Nxph3, Pdhb, Arih1, Dennd2d, Lysmd3, Polr1g,
Smg8, Dnmt3a, Ppfibp2, Zfp653, Icam1, Gfus, Paip1, Fem1c, Cdh24, Zbtb11, Hfe, Mrpl32, Por, Ddx27, Canx, Psph, Zscan20, 2510039O18Rik, Gdpd1, Thap2, Cep63, Dhcr7, Nup54, Znrf3, Ccdc63,
Mrpl30, Ccdc85b, Sdha, Higd2a, Lyz2, Slc20a1, Tmed4, Rpl22, Gm9936, Axin1, Rps11, Cbll1, Ranbp3, Gstz1, Rnf168, Chmp3, Zfp553, Pex11a, Ttll9, Khk, Palb2, Bora, Rab3gap2, Ptbp1, Mrpl45,
Gm17349, Ccdc15, Trappc10, Hmbs, Prkra, Nek11, Mbd3, Slc35a2, Serac1, Wdr35, Dennd4a, Mtmr12, Proser3, Snap23, Zfp661, Rnf41, Cox5a, Haus3, Farp2, Ndufa5, Nfyb, Ptgr2, Ccdc61, Zfand2a, Trim65,
Fam234a, E4f1, Slc25a12, Copz1, Ddx41, Mrpl40, Mtmr14, Sun2, Kxd1, Ebag9, Hspe1, Etnk1, Sdr39u1, Rtf1, Gfpt1, Aasdh, Dram1, Pkn2, Vamp1, Heatr1, Wdr48, Dph2, Cideb, Thop1, Pusl1,
Dapp1, Zfp708, Hoxa7, Klhl36, Fzd7, Trib3, Hal, Slc60a1, Mex3d, Rab13, Epc2, Nsun6, Ociad1, Rars2, Rhbdd3, Nufip2, Pias3, Pja2, Ppp1r10, Timeless, Paxbp1, Aars1, Carhsp1, Slc11a1, Fuz,
Ccdc171, Nop56, Rex1bd, Klf3, Ehd1, Zfp513, Nr1h3, Kifc1, Ccdc127, Gm21738, Nfxl1, Tatdn2, 2310022A10Rik, Ppip5k2, Gins3, Tbc1d13, Cops4, Chchd3, Seh1l, Ppp3r1, Banp, Utp3, Smn1, Mnd1, Ttc27,
Gm10642, Etfdh, Tyw1, Zfp637, Fads1, Dnal4, Smg1, Lrrc14, Tgfb3, Map3k6, Iftap, Trim56, Pknox1, Mtnd4, Bicd2, Mat2a, Syvn1, Lmnb2, Tbc1d16, Mr1, Sash1, Ikbkg, Ppp2r1b, Stx2, Cdk7,
Erc1, Pdk1, Ptrh1, Prkab1, Tomm70a, Asb8, Bcl2l2, Chmp6, Dnaaf1, Shpk, Akr1b1, Ttc1, Orc3, Aplf, Rnf31, Aup1, Mllt1, Ski, Pcnt, Ccdc180, Det1, Smg6, Ier3ip1, Rab43, Tm9sf1,
Cilk1, Btg2, Cysrt1, Clcn3, Slc30a1, Nudt13, Dhx32, Rcan1, Bltp1, Smc4, Mtmr4, Slc7a6os, Nupr1, Hnrnpul1, Ssh3, Tspan3, Rer1, Qtrt2, Zfp688, Pank1, Hdac10, Ptger4, Cc2d1a, Zbtb43, Cant1,
Actn3, Tm4sf19, Zfp451, Cpne3, Mzt2, Uchl3, Ncaph2, Fkbpl, Sh2d6, Atf6, Kat6b, Hpn, Skap2, Dph6, Kiz, Sema4d, Strap, Slc6a4, Lgmn, Suz12, Tmem35b, Dnmt3l, Btbd10, Snai3, Secisbp2,
Tuba1b, Prmt6, Etfb, Cstf2t, Tpm4, Pfdn6, Dusp22, Ifnz, Bcl2l12, Myh9, Atg2a, Lman2, Il4i1, Psme2, Usp4, Pds5b, Kmt5c, Fxr2, Traip, Cttnbp2nl, Ints1, Ddit3, Shld1, Zranb3, Capzb,
Pcca, Socs5, Gtf2f1, Dip2a, Dusp16, Vps4b, Manea, St13, Arhgap45, Mindy1, Eci1, Clpb, Ift52, Triap1, Ubl4a, Exoc4, Heatr3, Lonrf3, Ppm1g, Rc3h2, Zfp281, Osbp2, Zfp318, Mast2, Padi2,
Ciao2a, Fcgr3, Crebrf, Lrrc1, Cebpzos, Rab9, Pars2, Galnt2, Cep170, Slc9a1, Eef1d, Spcs2, Gatad2a, B3galnt2, Cflar, Prkag1, Twnk, C3, Rpusd2, Add3, Cetn3, Tmem220, Unc5b, Chm, Arl6ip6,
Mtch1, Pyroxd1, Cryl1, Puf60, Akt2, Xpot, Senp8, Zdhhc16, Eya3, Snn, Ngrn, Tfip11, Gm21985, Il18r1, Lamp1, Phf20, Dlg4, Ap2b1, Lin37, Alkbh6, Smdt1, Airim, Gtf2h2, Ndufa10, Plekhg2,
Ncoa1, Rnf167, Pi4k2a, Pet100, Ifih1, Xaf1, Fhad1, Ulk4, Cenpo, Depdc5, Mrm2, Mrpl58, Rpusd1, Rps6, Taf6l, Mbnl1, Ppp1r12c, Sclt1, Wdr43, Eprs1, Gstm1, Rbbp4, Zbtb7b, Psmc5, Fam114a1,
Taf8, Mzf1, Ttll11, Dnase1l1, Cdkn2d, Acer2, Lipn, Rab18, Pold1, Txndc15, Ipo5, Bnip3l, Wdr90, Mob3a, Fra10ac1, Ikbke, Dars1, Gcc2, Ppm1b, Polr2j, Tmem259, Cwc25, Pttg1ip, Cyb5d1, Hnrnpl,
Ppp3cb, St3gal2, Srsf10, Cdc20, Rnf5, Lrrc73, Mipol1, Znfx1, Csnk1g2, Scimp, Sacm1l, Rpgrip1l, Uchl5, Rnf166, Arid5a, Sik2, Fbh1, Uba1, Pdia4, Itgb3bp, Zgrf1, Commd4, Sapcd2, Snx17, Tbcc,
Ola1, Ttc16, Fdx2, Ckap2l, Akap7, Pcbp2, Vcpip1, Uqcc5, Hgs, Rnaseh2a, Naa15, Shoc2, Ranbp1, Gm10941, Galt, Pld2, H2-DMb1, Srfbp1, Adam9, Dpy30, Utp15, Ranbp9, Zfp446, Mtdh, Asap1,
Lig4, Stx7, Armc6, Tmem143, Cops8, Scly, Esyt2, C2cd2l, Ccny, Tada2b, Ece2, H2az1, Psmd1, Pold4, Ppp4c, Lyst, Cd2bp2, Pla1a, Zbtb9, Akap13, Mutyh, Pnrc1, Cdkn2aip, Cul4a, Slc38a10,
Shc1, Rsbn1l, Snx15, Gpr155, Trim59, Ranbp10, Vmac, M6pr, Gusb, Armc9, Cmas, Ptprs, Crip1, Sarm1, Tmem39b, Ints4, Atp5pf, Coq3, Pacc1, Mrm1, Prmt7, Mbd2, Nudt5, Hsdl2, Atp5f1d,
Wdr83, Dnajb1, Dnajc2, Rnf19b, Top1, Card9, Srr, Exoc7, Tmem248, Nme1, Ezh2, Gm28051, Hnrnpd, Rabif, Rad9a, Abcc10, Rfx2, Polb, Ubald2, Sypl1, Srd5a1, Tmem161b, Garem1, H2ac25, Smyd4,
Dnhd1, Phf7, Sfxn5, Ube4a, Ppp6r1, Selenoh, Fastkd5, Sdc1, Cops2, Pals2, Cyth3, Tbl3, Zc3h8, Tap1, Ndufa2, Phf21b, Ufc1, Ankrd50, Pitrm1, Neu1, Tent2, Ms4a12, Arl13b, H2bc4, Nfkbia,
Brf2, Tmcc3, Atp6v0d1, Rapgef2, Cox5b-ps, Nckap5l, Wdr77, Cep350, Syt11, Cdk8, Xpnpep3, Rpl26, Ccdc93, Itga1, Cdc6, Mrps33, Mpz, Mrps27, Klra17, Faap20, Agtpbp1, Pex1, Ddias, Mbd4, Mrpl51,
Nck1, Jtb, Zscan12, Lcorl, Whamm, Bri3, Dcbld2, Thbs1, Zbtb14, Tmem87a, Rassf3, H1f1, Rab7b, Donson, Inpp5e, Trp53i13, Nbeal2, Hsdl1, Tfcp2, Ccnd3, Nudt17, Atxn7l3, Cebpg, Tmem123, Gatad2b,
Ints8, Dhodh, Tnfaip1, Chmp1a, Baz2b, Cdkn1a, Abhd17a, Cd69, Snrnp70, Agpat1, Pkmyt1, Gtf2e1, Psma1, Metap2, Tatdn3, Fam120b, Kif17, Pex12, Dync2li1, Gps2, Kcnn3, Rbm8a, Sik1, Fgfr1op2, Fbxo7,
Tfrc, Slc12a5, Tnrc6c, Slc37a3, Stt3b, Ppfia1, Exd2, Evi5l, Xpr1, Sdcbp, Eif3b, Cep250, Cdk10, Morn5, Stx6, Ift46, Afg3l1, Stk25, Tmem19, Rab5b, Rhpn2, Fau, Mrps10, Slc31a1, Avl9,
Pomt2, 6030452D12Rik, Camp, Zfas1, Atf6b, Prdx1, Cdc50a, Ano6, Tpr, Arl5b, Ulk2, Rabac1, Mfn1, Dhx29, Cenpu, Ncapg2, Asb7, Cnot3, Borcs8, Ubr4, Pard6a, Csgalnact2, Ero1b, Zfp142, Fv1,
Brd2, Zswim8, Ears2, Ebpl, Gcsh, Pank3, Sf3b2, Tmem183a, Fbxw8, Mamdc4, Hyls1, Ift70b, Wdr46, Pld3, Ago1, Dmtf1, Tbc1d7, Rassf1, Arid4a, Mfap3l, Ctdspl, Nhlrc3, Lsm14a, Tmem234, Gpd1l,
Cpsf4, Zgpat, Bbs9, Nxt1, Trp53bp1, Fgd6, Rnf26, Glt6d2, Mtfr1l, Pierce2, Khdrbs1, Efna1, Kctd5, Als2, Shprh, Dok4, Tbck, Bap1, Ap3m2, Egf, Myl2, Prkdc, Psma2, Actl6a, H2-DMb2,
Blcap, Wdr47, Prpf38a, Coq5, Ube2h, Gsk3b, Suds3, Manba, Tfdp1, Ddx18, Acsl4, Snx1, Cdip1, Ercc6l2, Grn, D8Ertd738e, Lsm6, Eif4a1, Zhx2, Tmed1, Tspan33, Gpatch8, Nfkbiz, Flt3l, Fam13b,
Cntrl, Peds1, Tsacc, Iqgap1, Cyp4f13, Paxip1, Tnfrsf1a, Trmt10b, Khsrp, Wdr33, Arb2a, Kansl1l, Fes, Kmt5a, Serbp1, Fpgt, Ksr1, Sf3a1, Vti1b, Cd33, Leng8, Qsox2, Ak5, Plec, Nptn,
Thoc6, Tmed8, Mypop, Slc39a4, Eid2b, Sec14l1, Spata20, Zcchc10, Cenpx, S100pbp, Zmym1, Aldh9a1, Smarcd2, Stard3, Mipep, Zfpl1, Slc30a5, Gna12, Desi1, Srgap2, Inhca, Ppan, H3c1, Gpr84, Ggn,
Med22, Ppp4r1, Ipo11, Rps19bp1, Colgalt1, Oas1b, Ube2n, Rps10, Sipa1l3, Ccnb2, Tyw2, Ncln, Tbc1d31, Gars1, Gapdh, Nudt18, Tmed10, Golga7, Gm20390, Nop16, Zfand3, Arhgap27, Kmt5b, Tfb2m, Pnkd,
Zfp54, Gpbp1l1, Zfyve16, Brk1, Ttc32, Atp6v0a1, C1s1, 2310061I04Rik, Prkrip1, Racgap1, Sptlc1, Smad4, Mlxipl, Rbm25, Bbof1, Pemt, Ipp, Abhd12, Arhgap26, Psmc4, Rpl35a, Ppard, Mmab, Sema6c, Pheta1,
Plekhf2, Psmd2, Cdk2, BC024978, Tmem237, Zdhhc14, Nsmce4a, Bbc3, Rdm1, Dnah6, Rrp15, Adh5, Ccl3, C5ar2, Slx1b, Pstk, Sufu, Dhx37, Ap1m1, Adora2a, Fam90a1b, Kcnab2, Plag1, Gart, Gna11,
Zfp263, Hgfac, Hspa1a, Tmco1, Uggt1, Chd4, Zc3h12a, Btg3, Magohb, Scarb2, Gan, Hdlbp, Tedc2, Atxn10, E2f1, Ern1, Lipa, Pou2f1, Rev3l, Atp6v0c, Trpm8, Ppp4r3b, Mief2, Timm10b, Clec4e,
Wrap53, Glce, Supv3l1, Rngtt, Guk1, Clcn2, Rps6ka5, R3hcc1l, Rpl18, Pan2, Slc25a29, Hnrnpf, Cpap, Ptcd2, Lilrb4b, Cdk17, Mmp19, Nop58, Mrpl43, Mafg, Dgcr8, Spryd7, Pwp2, Rsph9, Heatr6,
Tuba1a, Tex22, Tarm1, Usp28, Ogfrl1, Kdm3b, Rpp25l, Ccpg1, Gin1, Pold2, Pdlim2, Lias, Brcc3, Hdhd5, Uxs1, Srsf4, Rnf38, Slc17a5, Zbtb22, Acap2, Got1, Marchf3, Ip6k2, Zfp771, Anxa2,
Mttp, Atxn7l2, Tmem184b, Sptssa, Srl, Depdc7, Sidt2, Tmem201, Stk40, Dhx30, Kifap3, Npc2, Elmod3, Tcea1, Nadsyn1, Rbbp6, Rps7, Ubp1, Rsrc2, Vps37c, Trnt1, Cacfd1, Selenow, Nuf2, Prpf6,
Zfp120, Stradb, Mmadhc, Clk1, Rara, Immp1l, Desi2, Siral2, Ube2w, Hus1, Smarcb1, Ggnbp2, Mark3, Zdhhc24, Gm42688, Dnai4, Poln, Gpr107, Slc9d1, Poc1b, Bcdin3d, Siglec1, Dusp2, Srf, Nip7,
Map3k11, Eif3i, Dhx58, Zfp664, Brme1, Pwp1, Uqcr11, Llgl2, Hdhd2, Fbxo6, Rdh11, Tnfsf9, Trim41, Rpl6, Mrpl57, Rpl24, Midn, Rhpn1, Nprl3, Nos2, Amdhd1, Pigu, Slc39a13, Arrdc2, Ppil2,
Mtss1, Chchd4, Cdipt, Tsnax, Mitf, Clk2, Gpkow, Pax6, Mknk1, Fhip2a, Trmt112, Sema3b, Lars1, Lin52, Cfap97, Mien1, Mdc1, Eef1e1, Vtn, H2ac23, Nomo1, Pot1b, Zfp747l1, Mybbp1a, Xylt2,
Dffb, Nsmce3, Tut7, Rnf216, Ccdc47, Cdk13, Zfp24, Ttl, Capza2, Abhd5, Crtc3, Tmppe, Enthd1, Med27, Tars2, Sdad1, Pdpk1, Atp5f1e, Kin, Rida, Fam110a, Cops5, Pak4, Pggt1b, Siah1b,
Mydgf, Cbx8, Nusap1, Iffo2, Spdye4b, Rcbtb2, Mob1b, Psmc2, Hip1, Add1, Coro1a, Rbm39, Zbtb17, Bet1, Slc35e3, Cox6b1, Pip4k2b, Rfxank, Aip, Prkaca, Txndc9, Ndufs2, Oas3, Sirt7, Ocel1,
Mrfap1, Mbd5, Ddx52, Itgb5, Eif4g2, Ccdc32, Med10, Snx18, Snx29, Fkbp15, Mon1a, Mrps18b, Ddx51, Dctn1, Riok2, Klf10, Gm29427, Nat8f1, Zyg11b, Frg1, Cisd3, Dnaaf19, Swt1, Pdcd10, Ddt,
Crtc1, Acp5, Cds2, Eif5, Ube3c, Cln6, Nfe2l1, Mpv17l2, Zfp512b, Hnrnpa1, Tnfrsf22, Cdk1, Idh1, Nadk, Poc5, Cdk20, Cox6a1, Klhl10, Wdr12, Atl3, Hsd11b1, Garin1b, Cpox, Tsc2, Atp2b1,
Tmx2, Cgas, Alg14, Vapa, Cbfa2t2, Fcho1, Sptan1, Ilf2, Ypel4, Polr1a, Srsf5, Arf6, Rassf7, Setd3, Mcrip1, Chtf18, Cmc2, Arhgap39, Usp3, Snx21, Pimreg, Dctpp1, Atf5, Cdc37l1, Fzr1,
Mrpl44, Ifi211, Szt2, Pih1d1, Alkbh5, Ccnb1, Kif20a, Stn1, Rnf11, Ddb2, Leng1, Coxfa4l3, Trappc3l, Rhoa, Med19, Amd1, Abcf1, Zc3h18, Otud4, Iqcb1, Nxf1, Ap2m1, Gm19684, Coa3, Oxsr1,
Tcof1, Spaca9, 6430550D23Rik, Fbxo24, Scpep1, Acss2, Apbb3, Kcna7, Skp1, Rbm48, Usp20, Cox6c, Tpm3, Cdca8, Ficd, Msl2, Naxe, Zfp764, Gnl1, Ddb1, Marchf5, Slc4a11, Fbxo34, Mynn, Inka1,
Foxred2, Zfp563, Dpagt1, Timm21, Mbip, Entpd1, Acat2, Bcl10, Alg8, Dpf1, Neurl4, Rfc1, Slfn3, Zfp444, Psmd9, Ogfod1, Gtf3c5, Zfp639, Rrp1, Traf7, Fam193a, Mmaa, Prr14, Aar2, Marchf8,
Oip5, Dhps, Tgfb1, Alas1, Gba2, Eef1akmt2, Cdc25a, Invs, Med31, Fan1, Fbxl18, Dusp6, Dusp23, Cyp27a1, Kars1, Mtch2, 1700056E22Rik, Rps28, Ap2a1, Rps3, Actr3, H2-M2, Pcgf3, Napb, Stard3nl,
Picalm, Hacl1, Lsm14b, Ubl7, Bahd1, Taco1, Tnfsf13b, Rab3d, Abcd1, Zfp696, Hira, Haus8, Them4, Polg2, Vgf, Ube2r2, Ptafr, Mknk2, Evi5, Tmem223, Als2cl, Gm5113, Zfp646, Zscan22, Dnttip2,
Miip, Thumpd2, Bola3, Tubgcp2, Fblim1, Kctd6, Tmem179b, Fbxw11, Tmed2, Crk, Dusp4, Atxn7l1, Sec23a, Plcb2, Arap1, Fbxo45, Orc1, Commd1, Prr3, Chchd2l2, Aldh6a1, Ell, Bcl6, Dock11, Tmem219,
Mgat2, Gmcl1, Dhx33, Ndufc2, Tlr9, Rcor1, Akap8l, Psmd11, Tdrkh, Polrmt, Pick1, Slc39a11, Cactin, Dcaf4, Vkorc1l1, Sgta, H2bc21, Rnaseh2c, Dnajb2, Psrc1, Gtf3c1, Cbx5, Dync1li1, Bahcc1, Pafah1b3,
Tmem106c, Slc25a27, Slc48a1, Chac2, AU040320, H2bc22, Pbdc1, Ipo9, Tnrc18, Krr1, Poc1a, Mms19, Snrpg, Ikbip, Mgl2, Yars1, Amz1, Mpnd, Arl6, Dstn, Slc1a4, Cenpe, Tubd1, Chmp4b, Dcaf1,
Cd46, Nat2, Ctps1, Idua, Usp39, Dnpep, Retreg2, Mrpl11, Synpo, Gpbp1, Odad4, Gtf2h5, Hypk, Ppp1r35, Czib, Pcbp3, Npr1, Rpa3, Cnot9, Rab2b, Abhd2, Tbc1d15, Tsen15, Uqcc3, Chd1,
Prpsap2, Nolc1, Ccz1, Lsm1, Cenph, Pde6d, Rtkn2, Os9, Atp5mj, Dnmt1, Usp32, Gss, Adk, Eif3j1, Psmb3, Cox17, Cnp, Slc45a4, Mcts1, Pdk2, Tpp1, Apip, Isg20l2, Zfp655, Itgb1bp1,
Ogt, Tmem242, Mylip, Gipc1, Commd3, Tmem109, Ier3, Ccdc25, Ppp1r9a, Nap1l1, Edc4, Erg28, Usp5, Tent5b, Papola, Galnt11, Ppp1r7, Lyrm7, Safb2, Frs2, Ap3m1, Lrp4, Gnai2, Cdk5rap3, Cxxc1,
Ppp1r11, Actr5, Wdr89, Mindy2, Gsto2, Cnnm2, Prorp, Tmem115, Hmgxb3, Smc6, Akap8, Vgll4, Zfp865, 4930524J08Rik, Ahcyl1, Septin2, Luzp1, Polg, Wbp1l, Rtp4, Trim45, Bud13, Oga, Saxo6, Impdh2,
Rab33b, Map1a, Ccdc40, Atp8b4, Wdr24, Slc35b4, Pag1, Ankrd28, Plrg1, Telo2, Pik3cd, Klhl17, Togaram1, Nfya, Sdhc, Ess2, Gne, Dnai1, Mcmbp, Rfesd, Fbxo46, Ifit2, Hmgn1, Malt1, Ascc3,
Mettl4, Oaz1, Fem1a, Maml3, Rmc1, Wdsub1, Chst14, Epb41, Lrpprc, Glb1, Zfp668, Tor1aip2, Hook2, Atp1b3, Zfp574, Tmub2, Fbxl6, Gale, Gins2, Stoml1, Pik3r4, Prss36, Scap, Git1, Drc2,
Gm6658, Necap2, Mapk6, Kif2c, Arhgap35, Wdr19, Gramd1b, Isy1, Ubr2, Ms4a6d, Pisd, Kbtbd7, Fam234b, Rrbp1, Wdfy4, Dcxr, Mtif2, Znrf1, Polr3c, Card19, Rdh12, Cfap77, Gtpbp1, Tmem14c, Nfkb1,
Chpf2, Vamp4, Srm, Jkamp, Ccl2, Ubxn11, Ift80, Entpd6, Mfsd8, Pgls, Mxd3, Zfp638, Tecpr1, 2410002F23Rik, Csnk2b, Gon7, Ap4e1, Gpatch2l, Acads, Agfg1, Rrp36, Rps24, Ercc8, Psenen, Med20,
Trmt2a, Pf4, Chek2, Nucb2, Zfp213, Kdm5a, Arih2, Nckap1l, Pak2, Hemk2, Tmem116, Wdr36, Abhd18, Rptor, Kpna4, Galk1, Usp30, Taf4, Taf5, Exoc2, Ap2s1, Pradc1, Dph1, Zbed4, Shmt1,
Hsph1, Pla2g12a, Dop1a, Cep41, Brms1l, Oard1, Hycc2, Dennd4b, Usp1, Atp2c1, Kansl3, Asph, Nampt, Cul7, Tmem150a, Mrpl52, Tspan14, Fignl1, Tsen2, Xrcc1, Clasrp, Ciita, Ro60, Slc39a7, Zfp414,
Tut1, Foxd2, Cul3, Uap1l1, Aire, Pus7, Tbc1d22b, Irf2, Dagla, Itga6, Pgap2, P4hb, Kdm8, Neu3, 9530068E07Rik, Zfyve19, Ppp2r5e, Zfp740, Avpi1, Lrif1, Cdv3, Polr1e, Coro2a, Btbd2, Dbil5,
Vash1, Lcp1, Rsu1, Hyal1, Pabpn1, Prcp, Ciapin1, Txnl4a, Rab29, Slc26a11, Polr3d, Septin11, Adipor2, Acad12, Otulinl, Tmem82, Paip2, Oat, Mlf2, Rsph3b, Lox, Ovca2, Lrrc49, Zfp384, Glrx5,
Maff, Fam76a, Nme3, Ifi35, Aimp1, Rps27l, Kidins220, Map3k9, Eif4a3, Cep68, H2ac6, Zfyve21, Mcm3ap, Alcam, Pycr1, Ppp1r9b, Zfp346, Ptp4a1, Pjvk, Cdc45, Tiam1, Ndufs7, Mvk, Sirt1, Klhl11,
Niban2, Anapc11, Gpt2, C1galt1, Nup93, Nudt14, Glod4, Nrbp1, Cenpf, Clec2d, Sec24c, Snrpd2, Cggbp1, Arfgap3, Zfp472, Eif4h, Eef2kmt, Cacybp, Kdelr2, Tnfrsf1b, Rpl18a, Mob4, Styxl1, Klhl20, Gabpb2,
Clybl, Kmt2b, Trnau1ap, Bag6, Klhl21, Taf3, Mrps2, Ttbk2, Abce1, Usp19, Gtf2h1, Eif3g, Lsm8, Dad1, Ptcd1, Gatd3a, Anapc10, Slc41a1, Rev1, Erich1, Pcyt2, Gatd1, Plekha2, Tiprl, Gid4,
Atf2, Ahcyl2, Itga10, Iffo1, Rogdi, Abcf2, Kifc5b, Mllt3, Tmem120b, Kdm1b, Clic1, Lss, Ganab, Dhdh, Fam117a, Hibch, Cmtm6, Smchd1, Ttc21b, Bmp2k, Ets2, Npff, Samhd1, Nup58, Lmbr1l,
Recql5, Ninl, Cuedc2, Trappc1, Tmem218, Nras, Glmp, Tmbim1, Pip4k2a, Crat, Lonp2, Tpp2, Sdhaf3, Lztr1, Acaa2, Mfsd11, Tln1, Mfap1b, Myo1e, Bcs1l, Tango6, Scnm1, Gtf2i, Chmp7, Ylpm1,
Med9, Zfp87, Kif16b, Dcaf11, Mtcp1, Stim2, Ddx49, Ctu1, Rnf139, Pwwp2b, Foxk2, Vipas39, Naa25, Ca13, Tex30, Dapk3, Cenpm, Cebpa, Ube3d, Gpr108, Mau2, Tigar, Ppa2, Trp53bp2, Aptx,
Prpf3, Nt5c, Slc38a6, Prmt2, Fchsd2, Wee1, Tdrd7, Mdp1, Togaram2, Rbx1, Oaf, Tmem191, Ndufv1, Csf1r, Map3k2, Cand1, Urb1, Mtfmt, Tomm7, Nedd4l, Prxl2b, Cpsf1, Zfand2b, Ift38, Eif1ax,
Gga3, Vps35l, Cep85, Ankzf1, Gcdh, Ube2j2, Rfx1, Foxj1, Arel1, Mrpl24, Hmgn2, Gm28043, Gipc2, 6430548M08Rik, Serpinb12, Meig1, Entpd5, Ppp1cc, Eftud2, Slc4a2, Pgf, H2az2, Yy1, Rhobtb2, Gm10717,
Naa35, B4galt1, Mrpl12, Nf1, Npm1, Shf, Rasa1, Ppm1k, Acp6, Itgal, Rpl27, Eif2b4, Dnai7, Nqo1, Atp6ap1, Pcsk4, Dym, Brca1, Pdcd11, Yipf2, C8g, Park7, Grwd1, Traf2, Zc3hav1,
Dusp12, Ccng1, Arpc1a, Ppp1r2, Lrrc63, Pkd1, Ints9, Lyn, Eif4g3, Ifrd1, Gak, Cadm1, Cdan1, Nfic, Bmf, Pgam1, Cdc7, Ropn1l, Bax, Rtn3, Nkrf, Ifi27, Bckdk, Camta1, Nudt9,
Cish, Tesmin, Leprot, Xpo1, Bsdc1, Mcl1, Per1, Ywhae, Nucb1, Rpl7a, Zfp36l1, Nfkbib, Fryl, Gtf3c2, Pask, Rybp, Nabp1, Fnbp4, Ubac2, Cenpn, Raph1, Pcnp, Xrcc6, Ptger2, Dtx2,
Smarcal1, Sh3bp2, Vta1, Aars2, Miga2, Lcp2, Exd1, Hjurp, Sirpa, Tcp1, Zbtb5, Med26, Fam91a1, Slc66a1, 4933430I17Rik, Akap11, Cenpp, Ints3, Gm21974, Pxmp4, Ergic3, Havcr2, Mis18a, Map1lc3a, Fitm2,
Alms1, Atp5mk, Sphk2, Chst12, Timm44, Alyref, Map3k14, Ammecr1l, Tsn, Rsph3a, Napa, Gle1, Rpsa, Ftl1, Polr3b, Pfkfb2, Slc7a7, Rab32, Plekhb2, Pced1a, Smtn, 2810408A11Rik, Scamp4, Psmd13, Tinf2,
Fbxw7, Bud23, Tysnd1, Ptges3, Dgcr6, Ubxn4, Hrh1, Dennd6b, Cfap97d1, Tpx2, Hcfc1r1, Polm, Lsm11, Emc10, Lrrc59, Golga3, H3-3a, Cdc123, Rplp2, Fam168a, Smim33, Gm10699, Id1, Phlda1, Lnpk,
Ttll12, Nfyc, Igsf9, Trmt5, Ift56, Tpd52, Snx8, Zfp106, Gnl3, Dmac2l, Irak2, Ints6l, Tmem129, Gm20422, Asxl2, Nol9, Atad3a, Ppie, Blvrb, Rbm38, Ttll13, Zc3h15, Grb2, Cep128, Zbtb10,
Tanc2, Cox5b, Gstm5, Derl1, Plekhj1, Lrrc42, Bcl2a1d, Kcnn4, Rpl27a, Rab26, Pno1, Ythdf1, Ebna1bp2, C2cd3, Dcaf10, Npat, Rpl31, Stk36, Gm3336, Clpx, Klf4, Arl4a, Odad3, Dda1, Plpp5,
Fntb, Oas1c, Tdrd3, Ly6g6d, Sf3a3, Polr1b, Klhl28, Fbrsl1, Tomm20, Osbpl11, Klf7, Snx32, Letmd1, Arhgap19, Mrps22, Ndrg1, Itpa, Kctd2, Zc3h13, Sesn2, Tsga10, Htra2, Bmal1, Mia2, Syf2,
Wdr75, Sfxn4, Armc7, Fkbp5, Dnajc18, Eif2ak3, Phospho1, Pnpla2, Polr1h, Pagr1b, Gpr137c, Vcp, U2af1l4, Appl2, Sugct, Rrp1b, Cers6, Ctnnbip1, Sestd1, Cdadc1, Incenp, Smcr8, Gpx1, Anxa4, Mafb
